Disease: adult-onset myofibrillar myopathy 2A
Species: Caenorhabditis elegans
Database: Alliance of Genome Resources disease annotations
Description: A myofibrillar myopathy that has material basis in heterozygous mutation in the alpha-B-crystallin gene on chromosome 11q23.
Identifier: DOID:0080093
Synonyms: alpha-B crystallinopathy; cardioskeletal myopathy, desmin-related, with cataract; desmin-related myopathy, associated with mutation in the CRYAB gene; MFM2; myofibrillar myopathy 2; myofibrillar myopathy, alpha-B crystallin-related
Parent terms: is a cardiomyopathy; is a autosomal dominant disease; is a myofibrillar myopathy; is a cataract
Evidence codes: IEA electronic annotation

Associated genes (6):
- hsp-12.1 (SHSP domain-containing protein): implicated via orthology, IEA based on CRYAB (Hsa), Cryab (Mmu), l(2)efl (Dme)
- hsp-12.2 (Heat shock protein Hsp-12.2): implicated via orthology, IEA based on CRYAB (Hsa), l(2)efl (Dme)
- hsp-12.3 (SHSP domain-containing protein): implicated via orthology, IEA based on CRYAB (Hsa)
- hsp-12.6 (SHSP domain-containing protein): implicated via orthology, IEA based on CRYAB (Hsa), Cryab (Mmu)
- hsp-17 (SHSP domain-containing protein): implicated via orthology, IEA based on CRYAB (Hsa), Cryab (Mmu), l(2)efl (Dme)
- ZK1128.7 (SHSP domain-containing protein): implicated via orthology, IEA based on CRYAB (Hsa), Cryab (Mmu), l(2)efl (Dme)
